Phenotype: delayed gastrulation
Species: Mus musculus
Database: Mouse Genome Informatics, Mammalian Phenotype annotations of single-gene genotypes
Description: late onset of the development and invagination of the embryonic germ layers
Identifier: MP:0012105
Synonyms: retarded gastrulation
Parent terms: is a abnormal gastrulation

Genes whose perturbation gives this phenotype (4):
- Dhx9 (DExH-box helicase 9): Dhx9<tm1Ehl>/Dhx9<tm1Ehl> PMID:9811865
- Exoc4 (exocyst complex component 4): Exoc4<Gt(SABetageo4)Sor>/Exoc4<Gt(SABetageo4)Sor> PMID:9441674
- Hnf4a (hepatic nuclear factor 4, alpha): Hnf4a<tm1Dnl>/Hnf4a<tm1Dnl> PMID:7958910
- Usp9x (ubiquitin specific peptidase 9, X chromosome): Usp9x<Gt(XK141)Byg>/Y
